Organism: Mus musculus
Source: miEAA, GO Annotations indirect mature

microRNAs (30):
- mmu-let-7b-5p
- mmu-miR-1195
- mmu-miR-15a-5p
- mmu-miR-181a-5p
- mmu-miR-19b-3p
- mmu-miR-1a-3p
- mmu-miR-206-3p
- mmu-miR-222-3p
- mmu-miR-223-3p
- mmu-miR-24-3p
- mmu-miR-297a-5p
- mmu-miR-298-5p
- mmu-miR-3082-5p
- mmu-miR-3089-5p
- mmu-miR-30a-5p
- mmu-miR-30e-5p
- mmu-miR-324-3p
- mmu-miR-340-5p
- mmu-miR-34b-5p
- mmu-miR-362-5p
- mmu-miR-425-5p
- mmu-miR-466d-5p
- mmu-miR-466i-5p
- mmu-miR-466k
- mmu-miR-466l-5p
- mmu-miR-665-3p
- mmu-miR-706
- mmu-miR-758-3p
- mmu-miR-7b-5p
- mmu-miR-804

microRNA set: efflux transmembrane transporter activity (GO:0015562)
